# phenylalanine degradation I (aerobic)

Organism: Mus musculus
Source: MouseCyc, ConsensusPathDB

Genes (4):
- Paics (phosphoribosylaminoimidazole carboxylase, phosphoribosylaminoribosylaminoimidazole, succinocarboxamide synthetase)
- Pah (phenylalanine hydroxylase)
- Pcbd1 (pterin 4 alpha carbinolamine dehydratase/dimerization cofactor of hepatocyte nuclear factor 1 alpha (TCF1) 1)
- Pcbd2 (pterin 4 alpha carbinolamine dehydratase/dimerization cofactor of hepatocyte nuclear factor 1 alpha (TCF1) 2)
